pitx2
Homo sapiens, Harmonizome dataset GeneRIF Biological Term Annotations

paired-like homeodomain 2. This gene encodes a member of the RIEG/PITX homeobox family, which is in the bicoid class of homeodomain proteins. The encoded protein acts as a transcription factor and regulates procollagen lysyl hydroxylase gene expression. This protein plays a role in the terminal differentiation of somatotroph and lactotroph cell phenotypes, is involved in the development of the eye, tooth and abdominal organs, and acts as a transcriptional regulator involved in basal and hormone-regulated activity of prolactin. Mutations in this gene are associated with Axenfeld-Rieger syndrome, iridogoniodysgenesis syndrome, and sporadic cases of Peters anomaly. A similar protein in other vertebrates is involved in the determination of left-right asymmetry during development. Alternatively spliced transcript variants encoding distinct isoforms have been described. [provided by RefSeq, Jul 2008] (NCBI Entrez Gene Database, 5308)

Set type: biological term
Association: gene-biological term associations from literature-supported statements describing functions of genes
Measurement: association by literature curation

Genes (33):
ABCB1, AR, BARX1, CTNNB1, CYP1B1, DCN, DLX2, DOT1L, ENPEP, EPYC, FOXC1, FOXE3, GJA1, HOXA3, HOXB3, HOXD3, IGF1R, KERA, LEF1, LHX6, LUM, MEF2A, MIR200A, PAWR, PAX6,
PAXIP1, PHACTR1, PITX1, PITX2, RASSF1, SHOX2, SLC13A3, ZFHX3
